# autosomal recessive nonsyndromic deafness 84A

Organism: Xenopus laevis
Source: Alliance of Genome Resources disease annotations
Evidence codes: IEA electronic annotation

An autosomal recessive nonsyndromic deafness that is characterized by prelingual onset with moderate to profound, progressive hearing loss and has material basis in mutation in the PTPRQ gene on chromosome 12q21.

Associated genes (2):
- ptprq.L (protein tyrosine phosphatase receptor type Q L homeolog): implicated via orthology, IEA based on PTPRQ (Hsa)
- ptprq.S (protein tyrosine phosphatase receptor type Q S homeolog): implicated via orthology, IEA based on PTPRQ (Hsa)

Identifier: DOID:0110529
Synonyms: autosomal recessive deafness 84; autosomal recessive deafness 84A; AUTOSOMAL RECESSIVE NONSYNDROMIC HEARING LOSS 84A; DEAFNESS, AUTOSOMAL RECESSIVE 84A, WITH VESTIBULAR DYSFUNCTION; DFNB84; DFNB84A
Parent terms: is a autosomal recessive nonsyndromic deafness
